Loris tardigradus: curated Gene Ontology annotations
Source: UniProt-GOA
Evidence codes: ISS sequence or structural similarity

Golgi cisterna (cellular component, GO:0031985)
- GGTA1 (N-acetyllactosaminide alpha-1,3-galactosyltransferase): located in, ISS

mitochondrial inner membrane (cellular component, GO:0005743)
- MT-CYB (Cytochrome b): located in, ISS

plasma membrane (cellular component, GO:0005886)
- MC1R (Melanocyte-stimulating hormone receptor): located in, ISS

N-acetyllactosaminide 3-alpha-galactosyltransferase activity (molecular function, GO:0047276)
- GGTA1: enables, ISS
